Gene set: CBC801 ()
Species: Homo sapiens
Database: Harmonizome dataset NURSA Protein Complexes
Set type: protein complex
Association: protein-protein complex associations by identification of protein in complex recovered using IP-MS
Measurement: protein complex by immuno-precipitation followed by mass spectrometry

Genes (354):
ABRAXAS2, ACIN1, ACTB, ACTG1, ACTG2, ACTL6A, ADD1, ADD3, ADNP, ADRB1, AHNAK, ALDH3A1, ALYREF, ANAPC1, ANAPC2, ANAPC4, ANAPC5, ANAPC7, ANLN, API5, ARGLU1, ARHGEF2, ASPM, ATE1, ATF7IP,
ATRX, BAZ1A, BAZ1B, BCKDK, BCLAF1, BIRC6, C4A, C4B, CAMKK1, CAST, CBR1, CCAR2, CCNK, CCT4, CDAN1, CDC16, CDC23, CDC27, CDC5L, CDK12, CDK13, CDK9, CHD3, CHD4, CHD5,
CHD8, CHERP, CHTOP, CKAP5, CLASP1, CLASP2, CLCF1, CLTC, CPA3, CPSF2, CPSF6, CSNK1A1, CSNK1A1L, CSNK2A1, CTNND1, CTSC, CTSD, CWF19L2, DCD, DDIT4, DDX17, DDX19A, DDX21, DDX23, DDX24,
DDX27, DDX39A, DDX3Y, DDX46, DDX5, DDX52, DHX15, DHX9, DIABLO, DIDO1, DLGAP1, DNAH5, DNAJC15, DNM2, DSP, EEF1A1, EEF1A2, EFTUD2, EHBP1, EIF4A1, EIF4A2, EIF4A3, EIF5B, EP400, EPN2,
ERFE, EXOSC10, EXOSC2, EXOSC3, EXOSC4, EXOSC6, EXOSC9, FIP1L1, FLNA, FLYWCH2, GCN1, GPATCH4, GRIPAP1, GTF2I, GTF3C1, GTF3C2, GTF3C3, GTF3C4, GTF3C5, GTPBP4, GZMK, H1-10, H1-2, H1-5, H2AZ2,
HCFC1, HDAC1, HLTF, HNRNPC, HNRNPK, HNRNPM, HNRNPR, HNRNPU, HNRNPUL1, HNRNPUL2, HSP90AA1, HSP90AB1, HSPA1A, HSPA1B, HSPA1L, HSPA2, HSPA5, HSPA6, HSPA8, HSPB1, IL18, ILF2, ILF3, IQGAP1, ITGB4,
JAKMIP1, KANSL1L, KDM2B, KIF23, KIF2C, KIF5C, KLF7, LARP1, LARP7, LMNA, LOC100289495, LUC7L2, LUC7L3, MAD1L1, MATR3, MCM3, MDC1, MDN1, MEPCE, MKI67, MOV10, MSH6, MTA3, MYBBP1A, NANS,
NAT10, NCBP1, NELFA, NMNAT1, NOLC1, NOP56, NOP58, NPM1, NUCLEOLIN, NUDT21, NUMA1, NUP133, NUP210L, OSBPL11, OSBPL9, PABPC1, PABPC4, PACS1, PARP1, PAXBP1, PBRM1, PCBP2, PCBP3, PDYN, PFKM,
PFKP, PHF8, POGZ, POLDIP3, POLR1A, POLR1B, POLR1G, PRKCI, PRPF19, PRPF3, PRPF31, PRPF40A, PRPF8, PTBP1, PUF60, PURA, RAB11FIP1, RABEP1, RABGEF1, RACGAP1, RAD21, RAVER1, RBBP4, RBBP7, RBM15,
RBM25, RBM28, RBM39, RBMX, REXO2, RFC1, RFC2, RFC4, RHPN2, RIF1, RNPS1, RO60, ROGDI, RPL10, RPL10A, RPL11, RPL12, RPL13, RPL13A, RPL14, RPL15, RPL17, RPL18, RPL18A, RPL19,
RPL21, RPL24, RPL29, RPL3, RPL4, RPL6, RPL7, RPL7A, RPL8, RPL9, RPLP0, RPLP1, RPRD2, RPS2, RPS3, RPS3A, RPS4X, RPS6, RPS8, RPS9, RRBP1, RRP1, RRP7A, RUVBL1, RUVBL2,
SACK1G, SART1, SART3, SAXO6, SCAF8, SERPINA12, SF3A1, SF3B1, SF3B2, SH3PXD2A, SHROOM3, SLIT2, SLTM, SMAD9, SMARCA5, SMARCC1, SMARCC2, SNRNP200, SNRNP70, SNRPA, SNRPB, SNRPC, SNRPN, SPACDR, SPTBN1,
SRRM1, SRRM2, SRRT, SRSF1, SRSF3, SRSF4, SRSF6, SRSF7, SSB, STRBP, SYMPK, SYNCRIP, SYNE1, TBL3, TCOF1, TFIP11, THRAP3, TNFAIP2, TOP1, TOP1MT, TOP2A, TOP2B, TOP3B, TPX2, TRA2A,
TRA2B, TRAF4, TRIM21, TRIM28, TRIP13, TUBA1C, TUBA3E, TUBB, TUBB2A, TUBB4B, TUBB6, U2AF1, U2AF2, U2SURP, UBA52, UNC13B, VAT1, VIRMA, WRNIP1, XPO1, YBX1, YBX2, YWHAE, ZBTB3, ZFP91,
ZFR, ZNF148, ZNF460, ZNF711
